hypoxanthine biosynthetic process
Canis lupus familiaris, Gene Ontology annotations

The chemical reactions and pathways resulting in the formation of hypoxanthine, 6-hydroxy purine, an intermediate in the degradation of adenylate. Its ribonucleoside is known as inosine and its ribonucleotide as inosinate.

Identifier: GO:0046101
Synonyms: hypoxanthine anabolism; hypoxanthine biosynthesis; hypoxanthine formation; hypoxanthine synthesis
Parent terms: is a purine nucleobase biosynthetic process; is a hypoxanthine metabolic process
Child terms with annotated genes: hypoxanthine salvage (2)
Aspect: biological process
Evidence codes: IEA electronic annotation

Genes annotated directly (1):
- PRPS1 (phosphoribosyl pyrophosphate synthetase 1): involved in, IEA

Further genes annotated to more specific terms (2):
- ADA (adenosine deaminase)
- HPRT1 (hypoxanthine phosphoribosyltransferase 1)
